Organism: Homo sapiens
Source: ChEA3 tissue library, skin
Content: genes co-expressed with the factor in samples of this tissue

Co-expressed genes (300):
HGH1 GADD45GIP1 ANTKMT NCKIPSD NT5DC2 NT5C WDR1 TMEM54 GRWD1 PPRC1 DCAF15 RRP1 AKIRIN1 MEPCE NAXE ZNF687 SUMO3 PTPN23 SGTA SPSB2 RIC8A EMD UBE2J2 NCBP2AS2 GRHPR
ADRM1 ADAT3 TOMM40 KLF16 PES1 SLC35A4 STRN4 PPP5C RNF126 FXR2 ZNF653 SIGMAR1 ENTR1 SF3A2 BAX GSK3A CNTROB MED24 MAP1S NACC1 GMEB2 RALY SNRPB SLC39A3 BCAR1
LTAP1 CDK16 HSF1 SRF MRPL4 DDX54 BAG6 DOHH CNOT3 CACTIN NR2F6 AHCY DUS3L SLC25A39 RBM15B PPP2R1A ATG4D TRIM28 ADISSP ZNF205 MED25 SPINDOC NMB FAM53C PSMD3
ZNF787 UBE2S RNF167 IST1 NOC4L ERF PFN1 XAB2 SLC10A3 GTPBP6 RITA1 RP11-585K6.2 DHX37 PRMT1 DGKZ MRPL12 HGS SF3B4 DHX34 NELFB VPS37C CARM1 ZNF593 SENP3 POLD2
ZNF777 PPP4C H2AX PPIAP15 PRCC RBM42 COPE SMARCB1 ZC3H3 KLC2 ARHGDIA ZNF219 CDC42EP1 PPP1R35 RNF26 MAPK7 PPP1R14B SNRPA E2F4 PGLS MID1IP1 TRAF7 REXO1 DHRS13 MLST8
TNPO2 PUSL1 TSSK6 ZBTB45 TBCB PTBP1 LLGL1 U2AF2 AHSA1 INO80E CCDC85B INTS5 SCAF1 PLAC1 SART1 AAMP WDR18 RP11-742D12.1 KCTD17 TNFRSF12A CHMP2A TBL3 CSNK1D ATP13A2 SF1
PFDN2 PNKP HOMER3 GPS1 THOP1 TRAF4 DAZAP1 SACK1D PPAN CDCA5 POLDIP2 ATAD3A CHERP RPL38P3 RP4-583P15.14 INAFM1 CIB1 CTU2 LRRC14 SAP25 R3HDM4 AEN VARS1 FKBP8 TATDN2
TRABD SLC75A1 GTF2H4 ABHD16B RP11-108K3.5 MRPS34 PTGES2 PRRC2A DTX3 CDAN1 AC096649.1 CCDC86 CSNK1G2 ZMYND19 KIF22 RP11-302F12.1 ALYREF NAT9 FAAP100 POLB GFER AGGF1P3 RNPS1 HUS1B UBA1
ARMC6 SLC52A2 AC087499.9 RPS6KA4 MLF2 HSPBP1 CTD-2272G21.2 SF3A1 UBE2M FBXL12 KIFC1 SLC35A2 ARAF SZRD1 CFL1 NCLN MARK4 RAVER1 LIME1 BCL2L12 PPDPF CHLSN PRDM4 KLHDC3 TTLL12
NLE1 WIZ WDR5 TRMT61A BBC3 MBOAT7 APEH MPDU1 PRPF19 LRWD1 SLC25A6 SHARPIN SNAPC2 PUF60 SYMPK FBXL19 IRF2BP1 PCBP1 NUP62 PDAP1 EGLN2 DDX39A RANGAP1 MAF1 CTDNEP1
PMPCA CTB-50L17.10 MYBL2 RP5-849H19.2 XRCC3 PPP6R1 GNB2 EIF5A LRFN3 FZR1 YDJC UBE2I HNRNPAB CAPNS1 BAHD1 RPL28 PELP1 TUFM CDC34 DDA1 RRS1 PRKRIP1 UBALD1 TRMT1 TMUB1
PLEKHJ1 PRELID1 NSMF SLC25A1 ATXN7L3 B4GALT2 EPN1 NDOR1 MRPS2 GAA FAM174C CLPTM1 MRPL38 GEMIN4 RNF4 LSM4 MZT2B MTA1 PIAS4 CHMP7 RBM14 SMARCD1 PIK3R2 PDCD5 SRM

Transcription factor: ZNF574 (zinc finger protein 574)
